Burkholderia phage ST79: curated Gene Ontology annotations
Source: UniProt-GOA
Evidence codes: IDA direct assay

peptidase activity (molecular function, GO:0008233)
- ST79_026 (Peptidase M15A C-terminal domain-containing protein): enables, IDA PMID:27637947
